specification of loop of Henle identity
Gallus gallus, Gene Ontology annotations

The process in which the loop of Henle of the kidney nephron acquires its identity.

Identifier: GO:0072086
Synonyms: specification of intermediate tubule identity
Parent terms: is a specification of nephron tubule identity; part of loop of Henle development
Aspect: biological process
Evidence codes: IEA electronic annotation

Genes annotated directly (3):
- IRX1 (iroquois homeobox 1): involved in, IEA
- IRX2 (iroquois homeobox 2): involved in, IEA
- A0A8V1A7R6: involved in, IEA
